Organism: Mus musculus
Source: Gene Ontology annotations
Aspect: biological process
Evidence codes: ISO sequence orthology; ISS sequence or structural similarity

Genes annotated directly (1):
- Bub1 (BUB1, mitotic checkpoint serine/threonine kinase): involved in, ISS; ISO

Further genes annotated to more specific terms (19):
- Recql4 (RecQ protein-like 4)
- Naa10 (N(alpha)-acetyltransferase 10, NatA catalytic subunit)
- Axin2 (axin 2)
- Ddx11 (DEAD/H box helicase 11)
- 1810009A15Rik (RIKEN cDNA 1810009A15 gene)
- Ctnnb1 (catenin beta 1)
- Slf2 (SMC5-SMC6 complex localization factor 2)
- Smc5 (structural maintenance of chromosomes 5)
- Fen1 (flap structure specific endonuclease 1)
- Slf1 (SMC5-SMC6 complex localization factor 1)
- Rad21 (RAD21 cohesin complex component)
- Wapl (WAPL cohesin release factor)
- Sgo2a (shugoshin 2A)
- Nsmce2 (NSE2/MMS21 homolog, SMC5-SMC6 complex SUMO ligase)
- Atrx (ATRX, chromatin remodeler)
- Macroh2a1 (macroH2A.1 histone)
- Tnks (tankyrase, TRF1-interacting ankyrin-related ADP-ribose polymerase)
- Sfpq (splicing factor proline/glutamine rich (polypyrimidine tract binding protein associated))
- Trir (telomerase RNA component interacting RNase)

GO term: regulation of sister chromatid cohesion
Any process that modulates the frequency, rate or extent of sister chromatid cohesion.
Identifier: GO:0007063
Parent terms: is a regulation of cell cycle process; is a regulation of chromosome organization
Regulates: regulates sister chromatid cohesion
Child terms with annotated genes: regulation of maintenance of sister chromatid cohesion (11); negative regulation of sister chromatid cohesion (6); positive regulation of sister chromatid cohesion (12); regulation of centromeric sister chromatid cohesion (5)
